Organism: Homo sapiens
Source: Gene Ontology annotations
Aspect: biological process
Evidence codes: IMP mutant phenotype

Genes annotated directly (3):
- ERN1 (endoplasmic reticulum to nucleus signaling 1): involved in, IMP PMID:28128204
- PIK3R1 (phosphoinositide-3-kinase regulatory subunit 1): involved in, IMP PMID:20348923
- SHISA5 (shisa family member 5): involved in, IMP PMID:39946235

Further genes annotated to more specific terms (10):
- PTPN1 (protein tyrosine phosphatase non-receptor type 1)
- AGR2 (anterior gradient 2, protein disulphide isomerase family member)
- ATF6 (activating transcription factor 6)
- BCL2L11 (BCL2 like 11)
- DAB2IP (DAB2 interacting protein)
- TMEM33 (transmembrane protein 33)
- BAK1 (BCL2 antagonist/killer 1)
- BOK (BCL2 family apoptosis regulator BOK)
- BAX (BCL2 associated X, apoptosis regulator)
- BBC3 (BCL2 binding component 3)

GO term: positive regulation of endoplasmic reticulum unfolded protein response
Any process that activates or increases the frequency, rate or extent of endoplasmic reticulum unfolded protein response.
Identifier: GO:1900103
Synonyms: activation of ER unfolded protein response; activation of erUPR; positive regulation of ER unfolded protein response; positive regulation of erUPR; up regulation of endoplasmic reticulum unfolded protein response; up regulation of ER unfolded protein response
Parent terms: is a regulation of endoplasmic reticulum unfolded protein response; is a positive regulation of intracellular signal transduction; is a positive regulation of response to endoplasmic reticulum stress
Regulates: positively regulates endoplasmic reticulum unfolded protein response
Child terms with annotated genes: positive regulation of ATF6-mediated unfolded protein response (1); positive regulation of IRE1-mediated unfolded protein response (8); positive regulation of PERK-mediated unfolded protein response (3)
